# Isaacs syndrome

Organism: Homo sapiens
Source: Enrichr library DisGeNET
Set type: genes associated with a disease
Resource: https://www.disgenet.org

Genes (10):
ACHE ATP2A1 CNTNAP2 HINT1 KCNA1 KCNA3 LGI1 NTN1 PMP22 SOX9
